Pathway: Folate Malabsorption, Hereditary
Species: Mus musculus
Database: PathWhiz, Enrichment Map gene sets
Identifier: PW000701
Note: members projected from human orthologs

Genes (11):
- Mtfmt (mitochondrial methionyl-tRNA formyltransferase)
- Aldh1l1 (aldehyde dehydrogenase 1 family, member L1)
- Mthfd1 (methylenetetrahydrofolate dehydrogenase (NADP+ dependent), methenyltetrahydrofolate cyclohydrolase, formyltetrahydrofolate synthase)
- Ftcd (formiminotransferase cyclodeaminase)
- Mthfd2 (methylenetetrahydrofolate dehydrogenase (NAD+ dependent), methenyltetrahydrofolate cyclohydrolase)
- Slc46a1 (solute carrier family 46, member 1)
- Dhfr (dihydrofolate reductase)
- Mthfd1l (methylenetetrahydrofolate dehydrogenase (NADP+ dependent) 1-like)
- Fpgs (folylpolyglutamyl synthetase)
- Mthfsl (5, 10-methenyltetrahydrofolate synthetase-like)
- Mthfr (methylenetetrahydrofolate reductase)
